C17orf75
Homo sapiens, miEAA, NPInter mature

microRNAs (36):
hsa-miR-200a-3p hsa-miR-20a-3p hsa-miR-202-3p hsa-miR-302a-3p hsa-miR-655-3p hsa-miR-499a-3p hsa-miR-3126-3p hsa-miR-208b-3p hsa-miR-452-3p hsa-miR-1305 hsa-miR-518c-3p hsa-miR-551b-3p hsa-miR-217-5p hsa-miR-300 hsa-miR-509-3p hsa-miR-3133 hsa-miR-524-3p hsa-miR-381-3p hsa-miR-516b-3p hsa-miR-548u hsa-miR-607 hsa-miR-520d-3p hsa-miR-208a-3p hsa-miR-2276-3p hsa-miR-549a-3p
hsa-miR-106a-3p hsa-miR-371a-3p hsa-miR-509-3-5p hsa-miR-3121-3p hsa-miR-582-3p hsa-miR-200b-3p hsa-miR-1283 hsa-miR-891b hsa-miR-186-3p hsa-miR-1299 hsa-miR-1246
